# Epithelial Cell Stomach Human

Organism: Homo sapiens
Source: Enrichr library CellMarker 2024
Set type: marker genes of a cell type
Resource: http://bio-bigdata.hrbmu.edu.cn/CellMarker/

Genes (14):
PGC, CLDN7, MUC5AC, YAP1, TFF2, KRT8, VIL1, MUC6, EPCAM, TFF1, KRT18, TNFRSF19, MUC1, KRT19
